lower respiratory tract epithelium
Mus musculus, Alliance of Genome Resources curated wild-type expression

Identifier: EMAPA:37549
Parent terms: is a respiratory tract epithelium; part of lower respiratory tract
Aspect: anatomical structure

Genes expressed here (1):
- Cfap144 (cilia and flagella associated protein 144): (TS28, RNA in situ) PMID:30279523
